Organism: Rattus norvegicus
Source: Rat Genome Database disease ontology annotations
Evidence codes: ISO sequence orthology

Genes annotated directly (1):
- Rnu6-9 (RNA, U6 small nuclear 9): ISO from ClinVar; ISO from OMIM

Disease: retinitis pigmentosa 106
A retinitis pigmentosa that is charaterized by onset of night blindness and/or loss of peripheral vision in adolescence and that has material basis in heterozygous mutation in the RNU6-9 gene on chromosome 19p13.
Identifier: DOID:0051097
Parent terms: is a autosomal dominant disease; is a retinitis pigmentosa
